Organism: Mus musculus
Source: miEAA, miRBase Seed family mature

microRNAs (1):
mmu-miR-8095

microRNA set: AAGGAUU
